mono-ADP-D-ribose binding
Rattus norvegicus, Gene Ontology annotations

Binding to monomeric ADP-D-ribose, an ADP-aldose having ribose as the aldose fragment.

Identifier: GO:0072571
Synonyms: mADPr binding
Parent terms: is a ADP-D-ribose binding
Aspect: molecular function
Evidence codes: ISO sequence orthology; ISS sequence or structural similarity

Genes annotated directly (1):
- Trpm2 (transient receptor potential cation channel, subfamily M, member 2): enables, ISS; ISO
